PC(18:4(6Z,9Z,12Z,15Z)/22:1(13Z))
Homo sapiens, Harmonizome dataset HMDB Metabolites of Enzymes

Link: http://www.hmdb.ca/metabolites/HMDB08250
Set type: metabolite
Association: protein-metabolite associations by manual literature curation
Measurement: association by literature curation

Genes (77):
ABCB4, APOA5, ARFGAP1, ATP10A, ATP10B, ATP10D, ATP11A, ATP11B, ATP11C, ATP8A1, ATP8A2, ATP8B1, ATP8B2, ATP8B3, ATP8B4, ATP9A, BDH1, CEPT1, CHKA, CHPT1, CLC, LCAT, LPCAT1, LPCAT2, LPCAT3,
LRAT, LYPLA1, LYPLA2, MOGAT2, PCTP, PCYT1A, PCYT1B, PEBP1, PEBP4, PEMT, PITPNA, PITPNB, PITPNM1, PITPNM2, PITPNM3, PLA2G10, PLA2G12A, PLA2G12B, PLA2G15, PLA2G1B, PLA2G2A, PLA2G2C, PLA2G2D, PLA2G2E, PLA2G2F,
PLA2G3, PLA2G4A, PLA2G4B, PLA2G4C, PLA2G4D, PLA2G4E, PLA2G4F, PLA2G5, PLA2G6, PLB1, PLCD3, PLD1, PLD2, PLD3, PLD4, PLD6, PLSCR1, PLSCR2, PLSCR3, PLSCR4, PLSCR5, PLTP, PNPLA6, PTDSS1, SCGB1A1,
SGMS1, SGMS2
